# sphinganine-1-phosphate aldolase activity

Organism: Sus scrofa
Source: Gene Ontology annotations
Aspect: molecular function
Evidence codes: IBA biological aspect of ancestor; IEA electronic annotation

Catalysis of the reaction: sphinganine 1-phosphate = phosphoethanolamine + palmitaldehyde.

Genes annotated directly (1):
- SGPL1 (sphingosine-1-phosphate lyase 1): enables, IEA; IBA

Identifier: GO:0008117
Parent terms: is a aldehyde-lyase activity
